growth plate cartilage development
Mus musculus, Gene Ontology annotations

The process whose specific outcome is the progression of the cartilage that will provide a scaffold for mineralization of endochondral bones as they elongate or grow.

Identifier: GO:0003417
Parent terms: is a cartilage development involved in endochondral bone morphogenesis; is a connective tissue development; part of endochondral bone growth
Child terms with annotated genes: growth plate cartilage chondrocyte differentiation (11); growth plate cartilage chondrocyte proliferation (3); growth plate cartilage morphogenesis (4)
Aspect: biological process
Evidence codes: IEA electronic annotation; IGI genetic interaction; IMP mutant phenotype

Genes annotated directly (14):
- Col9a1 (collagen, type IX, alpha 1): acts upstream of or within, IGI with Comp PMID:18191556; IGI with Comp PMID:18467703; IGI with Thbs1 PMID:18467703; IGI with Thbs3 PMID:18467703; 1 more
- Comp (cartilage oligomeric matrix protein): acts upstream of or within, IMP PMID:17588960; IGI with Col9a1 PMID:18191556; IGI with Col9a1 PMID:18467703; IGI with Thbs1 PMID:18467703; 2 more
- Fosl2 (fos-like antigen 2): acts upstream of or within, IMP PMID:15509771
- Gusb (glucuronidase, beta): acts upstream of or within, IMP (occurs in tibia) PMID:29747998; IMP PMID:31974587
- Ift80 (intraflagellar transport 80): acts upstream of or within, IMP PMID:26098911; IMP PMID:32227389
- Mmp13 (matrix metallopeptidase 13): acts upstream of or within, IGI with Tgfbr2 PMID:21444811
- Npr2 (natriuretic peptide receptor 2): involved in, IMP PMID:17728275; IMP PMID:23065701
- Rara (retinoic acid receptor, alpha): acts upstream of or within, IGI with Rarg (results in development of cartilage) PMID:19389355 | involved in, IEA
- Rarb (retinoic acid receptor, beta): acts upstream of or within, IGI with Rarg (results in development of cartilage) PMID:19389355 | involved in, IEA
- Rarg (retinoic acid receptor, gamma): acts upstream of or within, IGI with Rara (results in development of cartilage) PMID:19389355; IGI with Rarb (results in development of cartilage) PMID:19389355 | involved in, IEA
- Tgfbr2 (transforming growth factor, beta receptor II): acts upstream of or within, IGI with Mmp13 PMID:21420963
- Thbs1 (thrombospondin 1): acts upstream of or within, IGI with Col9a1 PMID:18467703; IGI with Comp PMID:18467703; IGI with Thbs3 PMID:18467703; IMP PMID:18467703
- Thbs3 (thrombospondin 3): acts upstream of or within, IGI with Col9a1 PMID:18467703; IGI with Comp PMID:18467703; IGI with Thbs1 PMID:18467703; IMP PMID:18467703
- Zmpste24 (zinc metallopeptidase, STE24): acts upstream of or within, IMP PMID:11923874

Further genes annotated to more specific terms (12):
- Ext1 (exostosin glycosyltransferase 1)
- Stc1 (stanniocalcin 1)
- Poc1a (POC1 centriolar protein A)
- Cst5 (cystatin D)
- Atf2 (activating transcription factor 2)
- Ctdspl2 (CTD small phosphatase like 2)
- Cer1 (cerberus 1, DAN family BMP antagonist)
- Sox9 (SRY (sex determining region Y)-box 9)
- Nppc (natriuretic peptide type C)
- Matn1 (matrilin 1, cartilage matrix protein)
- Tlr4 (toll-like receptor 4)
- Col27a1 (collagen, type XXVII, alpha 1)
